Organism: Homo sapiens
Source: Rat Genome Database disease ontology annotations
Evidence codes: IAGP association of genotype and phenotype

Genes annotated directly (1):
- IL17RD (interleukin 17 receptor D): IAGP from ClinVar; IAGP from OMIM; IAGP from ClinVar PMID:25741868; 1 more

Disease: hypogonadotropic hypogonadism 18 with or without anosmia
A hypogonadotropic hypogonadism that has material basis in heterozygous or homozygous mutation in the IL17RD gene on chromosome 3p14, sometimes in association with mutation in other genes.
Identifier: DOID:0090076
Synonyms: HH18; IL17RD-RELATED CONDITION
Parent terms: is a autosomal dominant disease; is a autosomal recessive disease; is a hypogonadotropic hypogonadism; is a Olfaction Disorders
